Pathway: MyD88 dependent cascade initiated on endosome
Species: Rattus norvegicus
Database: Reactome, Enrichment Map gene sets
Identifier: 10184589
Note: members projected from human orthologs

Genes (82):
- Ager (advanced glycosylation end product-specific receptor)
- App (amyloid beta precursor protein)
- Atf1 (activating transcription factor 1)
- Atf2 (activating transcription factor 2)
- Casp8 (caspase 8)
- Cd14 (CD14 molecule)
- Chuk (component of inhibitor of nuclear factor kappa B kinase complex)
- Dusp3 (dual specificity phosphatase 3)
- Dusp4 (dual specificity phosphatase 4)
- Dusp6 (dual specificity phosphatase 6)
- Dusp7 (dual specificity phosphatase 7)
- Ecsit (ECSIT signaling integrator)
- Fos (Fos proto-oncogene, AP-1 transcription factor subunit)
- Hmgb1 (high mobility group box 1)
- Hmgb1l1 (high mobility group box 1 like 1)
- Hmgb1l2 (high mobility group box 1 like 2)
- Ikbkb (inhibitor of nuclear factor kappa B kinase subunit beta)
- Ikbkg (inhibitor of nuclear factor kappa B kinase regulatory subunit gamma)
- Irak1 (interleukin-1 receptor-associated kinase 1)
- Irak2 (interleukin-1 receptor-associated kinase 2)
- Irf7 (interferon regulatory factor 7)
- Jun (Jun proto-oncogene, AP-1 transcription factor subunit)
- LOC134483981 (high mobility group protein B1-like)
- Lrrc14 (leucine rich repeat containing 14)
- Ly96 (lymphocyte antigen 96)
- Map2k3 (mitogen activated protein kinase kinase 3)
- Map2k4 (mitogen activated protein kinase kinase 4)
- Map2k6 (mitogen-activated protein kinase kinase 6)
- Map2k7 (mitogen activated protein kinase kinase 7)
- Map3k1 (mitogen-activated protein kinase kinase kinase 1)
- Map3k7 (mitogen activated protein kinase kinase kinase 7)
- Mapk1 (mitogen activated protein kinase 1)
- Mapk10 (mitogen activated protein kinase 10)
- Mapk11 (mitogen-activated protein kinase 11)
- Mapk14 (mitogen activated protein kinase 14)
- Mapk3 (mitogen activated protein kinase 3)
- Mapk7 (mitogen-activated protein kinase 7)
- Mapk8 (mitogen-activated protein kinase 8)
- Mapk9 (mitogen-activated protein kinase 9)
- Mapkapk2 (MAPK activated protein kinase 2)
- Mapkapk3 (MAPK activated protein kinase 3)
- N4bp1 (Nedd4 binding protein 1)
- Nfkb2 (nuclear factor kappa B subunit 2)
- Nfkbia (NFKB inhibitor alpha)
- Nfkbib (NFKB inhibitor beta)
- Nkiras1 (NFKB inhibitor interacting Ras-like 1)
- Nkiras2 (NFKB inhibitor interacting Ras-like 2)
- Nlrc5 (NLR family, CARD domain containing 5)
- Nlrx1 (NLR family member X1)
- Nod1 (nucleotide-binding oligomerization domain containing 1)
- Nod2 (nucleotide-binding oligomerization domain containing 2)
- Peli1 (pellino E3 ubiquitin protein ligase 1)
- Peli2 (pellino E3 ubiquitin protein ligase family member 2)
- Peli3 (pellino E3 ubiquitin protein ligase family member 3)
- Ppp2ca (protein phosphatase 2 catalytic subunit alpha)
- Ppp2cb (protein phosphatase 2 catalytic subunit beta)
- Ppp2r1a (protein phosphatase 2 scaffold subunit A alpha)
- Ppp2r1b (protein phosphatase 2 scaffold subunit A beta)
- Ppp2r5d (protein phosphatase 2, regulatory subunit B', delta)
- Rela (RELA proto-oncogene, NF-kB subunit)
- Ripk2 (receptor-interacting serine-threonine kinase 2)
- Rps27a (ribosomal protein S27a)
- Rps6ka1 (ribosomal protein S6 kinase A1)
- Rps6ka2 (ribosomal protein S6 kinase A2)
- Rps6ka3 (ribosomal protein S6 kinase A3)
- Rps6ka5 (ribosomal protein S6 kinase A5)
- S100b (S100 calcium binding protein B)
- Tab1 (TGF-beta activated kinase 1/MAP3K7 binding protein 1)
- Tab2 (TGF-beta activated kinase 1/MAP3K7 binding protein 2)
- Tab3 (TGF-beta activated kinase 1 (MAP3K7) binding protein 3)
- Ticam1 (TIR domain containing adaptor molecule 1)
- Ticam2 (TIR domain containing adaptor molecule 2)
- Tlr4 (toll-like receptor 4)
- Traf2 (Tnf receptor-associated factor 2)
- Traf6 (TNF receptor associated factor 6)
- Ubb (ubiquitin B)
- Ubbl1 (ubiquitin B like 1)
- Ubc (ubiquitin C)
- Ube2v1l1 (ubiquitin conjugating enzyme E2 V1 like 1)
- Usp14 (ubiquitin specific peptidase 14)
- Usp18 (ubiquitin specific peptidase 18)
- Vrk3 (VRK serine/threonine kinase 3)
